GO term: transition between fast and slow fiber
Species: Sus scrofa
Database: Gene Ontology annotations
Description: The process of conversion of fast-contracting muscle fibers to a slower character. This may involve slowing of contractile rate, slow myosin gene induction, increase in oxidative metabolic properties, altered electrophysiology and altered innervation. This process also regulates skeletal muscle adapatation.
Identifier: GO:0014883
Synonyms: transition between fast and slow fibre; transition fast-slow fiber; transition fast-slow fibre
Parent terms: is a regulation of skeletal muscle adaptation
Aspect: biological process
Evidence codes: IEA electronic annotation

Genes annotated directly (1):
- ACTN3 (actinin alpha 3): involved in, IEA
